microRNA set: chloride transmembrane transporter activity
Species: Mus musculus
Database: miEAA, miRPathDB GO Molecular function mature

microRNAs (8):
mmu-miR-7a-5p, mmu-miR-1960, mmu-miR-582-5p, mmu-miR-1933-3p, mmu-miR-1927, mmu-miR-148a-3p, mmu-miR-148b-3p, mmu-miR-152-3p
